Organism: Homo sapiens
Source: Orphanet rare diseases and associated genes

Associated genes (2):
- WFS1 (wolframin ER transmembrane glycoprotein): disease-causing germline mutation(s) (loss of function), PMID:16806192 PMID:12913071
- CISD2 (CDGSH iron sulfur domain 2): disease-causing germline mutation(s)

Disease: Wolfram syndrome
A rare, genetic, endocrine disorder characterized by type I diabetes mellitus (DM), diabetes insipidus (DI), sensorineural deafness (D), bilateral optical atrophy (OA) and neurological signs.
Identifier: ORPHA:3463
Parent terms: is a Rare syndromic genetic deafness; is a Syndromic hereditary optic neuropathy; is a Rare genetic diabetes mellitus; is a Rare diabetes mellitus type 1
